# nephrotic syndrome type 15

Organism: Mus musculus
Source: Alliance of Genome Resources disease annotations
Evidence codes: IEA electronic annotation

A familial nephrotic syndrome that has material basis in homozygous or compound heterozygous mutation in the MAGI2 gene on chromosome 7q21.

Associated genes (1):
- Magi2 (membrane associated guanylate kinase, WW and PDZ domain containing 2): implicated via orthology, IEA based on MAGI2 (Hsa)

Identifier: DOID:0080271
Synonyms: MAGI2-RELATED CONDITION; nephrotic syndrome 15; NPHS15
Parent terms: is a autosomal recessive disease; is a familial nephrotic syndrome
